ovarian dysgenesis 5
Rattus norvegicus, Rat Genome Database disease ontology annotations

A 46 XX gonadal dysgenesis that has material basis in homozygous mutation in the SOHLH1 gene on chromosome 9q34.

Identifier: DOID:0080497
Synonyms: ODG5
Parent terms: is a autosomal recessive disease; is a 46 XX gonadal dysgenesis
Evidence codes: ISO sequence orthology

Genes annotated directly (1):
- Sohlh1 (spermatogenesis and oogenesis specific basic helix-loop-helix 1): ISO from OMIM; ISO from ClinVar PMID:25741868
